Compounds and their targets, DGIdb
Organism: Homo sapiens

CRINECERFONT: CRHR1 (inhibitor; ChEMBL)
ONO-2333MS: CRHR1 (inhibitor; ChEMBL, GuideToPharmacology, TTD)
PEXACERFONT: CRHR1 (inhibitor; ChEMBL, GuideToPharmacology, TTD)
VERUCERFONT: CRHR1 (inhibitor; ChEMBL, GuideToPharmacology, TTD)
R121919: CRHR1 (inhibitor; GuideToPharmacology)
DMP696: CRHR1 (inhibitor; GuideToPharmacology)
ANTALARMIN: CRHR1 (inhibitor; GuideToPharmacology)
CP-316,311: CRHR1 (inhibitor; GuideToPharmacology)
α-HELICAL CRF: CRHR1 (inhibitor; GuideToPharmacology)
NBI27914: CRHR1 (inhibitor; GuideToPharmacology)
ASTRESSIN 2B: CRHR1 (inhibitor; GuideToPharmacology); CRHR2 (inhibitor; GuideToPharmacology)
ASTRESSIN: CRHR1 (inhibitor; GuideToPharmacology); CRHR2 (inhibitor; GuideToPharmacology)
[125I]ASTRESSIN: CRHR1 (inhibitor; GuideToPharmacology); CRHR2 (inhibitor; GuideToPharmacology)
CRA1000: CRHR1 (inhibitor; GuideToPharmacology, TTD)
SSR125543A: CRHR1 (inhibitor; GuideToPharmacology, TTD)
NBI-34041: CRHR2 (TTD); CRHR1 (inhibitor; GuideToPharmacology)
UROCORTIN 3: CRHR2 (agonist; GuideToPharmacology)
[125I]SAUVAGINE (FROG): CRHR2 (agonist; GuideToPharmacology); CRHR1 (agonist; GuideToPharmacology)
UROCORTIN 1: CRHR2 (agonist; GuideToPharmacology); CRHR1 (agonist; GuideToPharmacology)
SAUVAGINE: CRHR2 (agonist; GuideToPharmacology); CRHR1 (agonist; GuideToPharmacology)
UROTENSIN 1 (FISH): CRHR2 (agonist; GuideToPharmacology); CRHR1 (agonist; GuideToPharmacology)
[125I]UROCORTIN 1 (MOUSE, RAT): CRHR2 (agonist; GuideToPharmacology); CRHR1 (agonist; GuideToPharmacology)
CORTICOTROPIN-RELEASING FACTOR: CRHR2 (agonist; GuideToPharmacology, TdgClinicalTrial); CRHR1 (agonist; GuideToPharmacology, TdgClinicalTrial)
K41498: CRHR2 (inhibitor; GuideToPharmacology)
ANTISAUVAGINE: CRHR2 (inhibitor; GuideToPharmacology)
K31440: CRHR2 (inhibitor; GuideToPharmacology)
[125I]ANTISAUVAGINE: CRHR2 (inhibitor; GuideToPharmacology)
BIIB 015: CRIPTO (TTD)
BIIB-015: CRIPTO (binder; ChEMBL)
ISIS 353512: CRP (TdgClinicalTrial)
ISIS-CRPRX: CRP (TdgClinicalTrial)
NCX-1000: CRTAP (TTD)
KL044: CRY1 (GuideToPharmacology)
DOXAPRAM: CRYGD (TTD)
HE3235: CRYGD (TTD); AR (modulator; ChEMBL, TdgClinicalTrial)
CSF1R INHIBITOR PLX73086: CSF1 (TTD)
PD-360324: CSF1 (inhibitor; ChEMBL); CSF1R (TTD)
MCS-110: CSF1 (inhibitor; ChEMBL); CSF1R (TTD)
BLZ-945: CSF1R (TTD); CSF3R (TTD)
ANTI-C-FMS MONOCLONAL ANTIBODY AMG 820: CSF1R (TTD); CSF3R (TTD)
